abnormal uterus weight
Mus musculus, Mouse Genome Informatics, Mammalian Phenotype annotations of single-gene genotypes

anomaly in the weight of the female organ of gestation

Identifier: MP:0004903
Synonyms: abnormal metral weight; abnormal uterine weight
Parent terms: is a abnormal uterus size
Child terms with annotated genes: increased uterus weight (12); decreased uterus weight (21)

Genes whose perturbation gives this phenotype (2):
- Hsd17b1 (hydroxysteroid (17-beta) dehydrogenase 1): Hsd17b1<tm1(KOMP)Vlcg>/Hsd17b1<tm1(KOMP)Vlcg> PMID:26018678
- Cbs (cystathionine beta-synthase): Cbs<tm1Unc>/Cbs<tm1Unc> PMID:16984962

Further genes annotated to more specific terms (31):
Mark2 Vgf Timp1 Chst8 Cftr Kiss1r Mir505 Whrn Nr5a2 Chst10 Esr1 Mirc33 Kdm5b Ube3a Ghr Cyp19a1 Kiss1 Lhx3 Vdr Errfi1 Phb2 Egr1 Tacr3 Lepr Fshr
Gata4 Inha Aqp4 Nsmf Epha1 Bmal1
